Relations of Homo sapiens PPIL3 in MSigDB transcription factor motif sets, through Pathway Commons

PPIL3 has its expression controlled by ELK1; GABPA; GABPB2; SP1.